Gene list: MP_ABNORMAL_SOMATIC_NERVOUS_SYSTEM_PHYSIOLOGY
Species: Mus musculus
Database: MSigDB 2026.2.Mm, Mammalian Phenotype Ontology
Description: any functional anomaly of the part of the peripheral nervous system that is responsible for conveying voluntary motor and external sensory information, including all nerves controlling the skeletal muscular system and external sensory receptors (including balance, smell, sight, taste, touch and hearing sensory inputs)
Exact source: MP:0005423

Members (85):
Adgrv1 Alg10 Atp1a2 Atp2b2 Baiap2l2 Bsn Cabp2 Cacna1d Cdh23 Cdkn2d Chd7 Chrna10 Chrna9 Cib2 Clrn1 Clrn2 Cnga2 Cntn2 Dbx1 Dscam Efhd1 Egr3 Epas1 Espn Ffar1
Ffar3 Ffar4 Fpr3 Fscn2 Gjb6 Higd1c Hpn Kcnma1 Kcnq4 Kcnt1 L1cam Maged1 Myo15a Myo1c Myo7a Nptn Nrp2 Ntrk1 Or2b4 Otof Otos Pax8 Pbx3 Pcdh15 Pdzd7
Pirt Pjvk Plcb2 Pls1 Plscr5 Pou1f1 Psap Ptprq Scarb2 Sdhd Slc12a5 Slc17a8 Slc24a4 Slc26a5 Slc45a4 Strc Tas1r1 Tas1r2 Tas1r3 Tecta Thrb Tmc1 Tmc2 Tmem63b Tmem87a
Triobp Trpa1 Trpc2 Trpm3 Trpv1 Ush1c Ush1g Vmn2r116 Vmn2r26 Whrn
